Disease: acromesomelic dysplasia, Maroteaux type
Species: Homo sapiens
Database: Rat Genome Database disease ontology annotations
Description: An acromesomelic dysplasia that has material basis in homozygous or compound heterozygous mutation in the NPR2 gene, which encodes natriuretic peptide receptor B, on chromosome 9p13.
Identifier: DOID:0080050
Synonyms: acromesomelic dwarfism Maroteux type; acromesomelic dysplasia 1; acromesomelic dysplasia 1, Maroteaux type; AMD1; AMDM; St. Helena dysplasia
Parent terms: is a autosomal recessive disease; is a spinal disease; is a acromesomelic dysplasia
Evidence codes: EXP inferred from experiment; IAGP association of genotype and phenotype; ISS sequence or structural similarity

Genes annotated directly (2):
- IHH (Indian hedgehog signaling molecule): IAGP from ClinVar PMID:25741868
- NPR2 (natriuretic peptide receptor 2): EXP from CTD; IAGP from ClinVar; IAGP from OMIM; 11 more
